GO term: cellular response to chemical stimulus
Species: Candida tropicalis MYA-3404
Database: Gene Ontology annotations
Description: Any process that results in a change in state or activity of a cell (in terms of movement, secretion, enzyme production, gene expression, etc.) as a result of a chemical stimulus.
Identifier: GO:0070887
Parent terms: is a response to chemical; is a cellular response to stimulus
Child terms with annotated genes: cellular response to nutrient (12); cellular response to hormone stimulus (3); cellular response to chemical stress (98); cellular response to acid chemical (1); cellular response to arsenic-containing substance (1); cellular response to metal ion (45); cellular response to lipid (8); cellular response to pheromone (15); cellular response to oxygen levels (4); cellular response to xenobiotic stimulus (340); cellular response to toxic substance (4); cellular response to nitrogen compound (2); cellular response to oxygen-containing compound (42)
Aspect: biological process
Further genes annotated only to more specific terms: 461
Evidence codes: IEA electronic annotation

Genes annotated directly: acts upstream of or within, IEA (25):
ACE2 BNI1 CHO1 CPH2 CYR1 ERG1 FLO8 GPR1 HAP5 HMS1 IPT1 MDS3 PCL1 PGA26 PHO85 PLD1 PSD1 RAD53 RHB1 SCH9 SIT4 STP2 SUR7 TPK1 TSC2
